Single cell expression cluster 10: Epididymal principal cells - Sperm maturation microenvironment
Homo sapiens, Human Protein Atlas

Genes (92):
MUC15, ISCA2, FAM90A26, DEFB131B, OVCH2, LCN9, LCN8, LCN6, DEFB106A, LCN12, CPNE7, LRCOL1, CBX8, DEFB118, PGAP2, CST9, IGDCC4, WDR45, DEFB113, SCX, MTCH1, SLC27A3, RFT1, DNASE1L2, TEDDM1,
AP1S2, ZNF417, ZNF705D, UBXN11, BLVRA, TTC36, SMIM44, USP51, DEFB121, DEFB110, TMEM74, PDK2, GPX5, PLA2G2C, ENSG00000285547, VRTN, UFSP1, RCN1, CITED1, BRS3, MYL10, CLPSL2, GAMT, DEFB119, GOLGA8Q,
RBM11, ZDHHC8, DNAJC10, DEFB116, ADGRG2, CRACDL, RCN2, PATE4, EGR2, DEFB107A, DEFB108B, MAGEH1, TMT1B, ZSCAN1, PNMA6A, SPADH, CST9L, SPAG11A, RNASE13, ADAM7, ENPP5, DEFB128, CES5A, WFDC10A, TMEM64,
CST11, ACOT1, DHX30, LIPI, DEFB127, PNKP, HSD17B7, SMIM24, DEFB114, NPC2, ABHD10, PEMT, ARVCF, OGFOD2, SPAG11B, SLC30A3, MAGEB4
